GO term: L-amino acid efflux transmembrane transporter activity
Species: Schizosaccharomyces pombe
Database: Gene Ontology annotations
Description: Enables the transfer of an L-amino acid from the inside of the cell to the outside of the cell across a membrane.
Identifier: GO:0034639
Synonyms: L-amino acid efflux permease activity; L-amino acid export transporter activity
Parent terms: is a L-amino acid transmembrane transporter activity; is a efflux transmembrane transporter activity
Aspect: molecular function
Evidence codes: ISO sequence orthology

Genes annotated directly (1):
- atg22 (vacuolar amino acid transmembrane transporter Atg22): enables, ISO
